Organism: Homo sapiens
Source: miEAA, GO Annotations indirect mature

microRNAs (6):
- hsa-let-7b-5p
- hsa-miR-221-3p
- hsa-miR-7-5p
- hsa-miR-92a-3p
- hsa-miR-92b-3p
- hsa-miR-93-3p

microRNA set: negative regulation of translational initiation by iron (GO:0045993)
